lymphedema-distichiasis syndrome
Rattus norvegicus, Rat Genome Database disease ontology annotations

A syndrome characterized by lymphedema of the limbs and double rows of eyelashes that has material basis in heterozygous mutation in the FOXC2 gene on chromosome 16q24.1.

Identifier: DOID:0111509
Synonyms: hereditary lymphedema-distichiasis syndrome; LPHDST; lymphedema with distichiasis
Parent terms: is a autosomal dominant disease; is a syndrome; is a lymphedema
Child terms with annotated genes: Lymphedema-Distichiasis Syndrome with Renal Disease and Diabetes Mellitus (1)
Evidence codes: ISO sequence orthology

Genes annotated directly (1):
- Foxc2 (forkhead box C2): ISO from OMIM; ISO from CTD PMID:11078474; ISO from ClinVar PMID:11078474
